# Conventional dendritic cell, Undefined

Organism: Homo sapiens
Source: CellMarker 2.0
Tissue: Undefined
Condition: normal

Marker genes (19):
- ITGAX (integrin subunit alpha X): company (PMID )
- TLR4 (toll like receptor 4): reported as CD284; company (PMID )
- MRC1 (mannose receptor C-type 1): reported as CD206; company (PMID )
- SIRPA (signal regulatory protein alpha): company (PMID )
- CLEC9A (C-type lectin domain containing 9A): reported as CD370; company (PMID )
- ITGA4 (integrin subunit alpha 4): company (PMID )
- CD1C (CD1c molecule): company (PMID )
- TLR9 (toll like receptor 9): reported as CD289; company (PMID )
- CD1B (CD1b molecule): company (PMID )
- CLEC7A (C-type lectin domain containing 7A): reported as CD369; company (PMID )
- THBD (thrombomodulin): reported as CD141; company (PMID )
- CCR7 (C-C motif chemokine receptor 7): reported as CD197; company (PMID )
- CD207 (CD207 molecule): company (PMID )
- PDCD1LG2 (programmed cell death 1 ligand 2): reported as CD273; company (PMID )
- CD40 (CD40 molecule): company (PMID )
- FLT3 (fms related receptor tyrosine kinase 3): reported as CD135; company (PMID )
- TLR2 (toll like receptor 2): reported as CD282; company (PMID )
- CD14 (CD14 molecule): company (PMID )
- LY75 (lymphocyte antigen 75): reported as CD205; company (PMID )

Cell Ontology: CL:0000990
